Organism: Danio rerio
Source: FishEnrichr library GO Molecular Function 2018
Set type: genes annotated to a Gene Ontology molecular function

Genes (15):
mipb, aqp11, aqp1a, aqp10a, aqp9a, aqp10b, aqp8a.1, aqp3a, aqp9b, aqp4, aqp12, aqp8b, aqp3b, aqp7, mipa

Gene set: water transmembrane transporter activity (GO:0005372)
